Factor: ATF2 (activating transcription factor 2) (part 1 of 5)
Species: Homo sapiens
Database: GTRD 20.06
Method: at least one ChIP-seq meta-cluster of the factor in the promoter, -1000 to +100 bp from the transcription start site

Bound genes (13786):
7SK, A2M-AS1, AAAS, AACS, AAGAB, AAMDC, AAMP, AANAT, AAR2, AARS1, AARS2, AARSD1, AARSD1P1, AASDH, AASDHPPT, AASS, AATF, ABCA10, ABCA11P, ABCA15P, ABCA17P, ABCA2, ABCA3, ABCA5, ABCA6,
ABCA7, ABCA8, ABCA9, ABCA9-AS1, ABCB5, ABCB6, ABCB8, ABCB9, ABCC10, ABCC12, ABCC3, ABCC4, ABCC5, ABCD1, ABCD4, ABCE1, ABCF1, ABCF2, ABCF3, ABCG1, ABHD10, ABHD11, ABHD12, ABHD13, ABHD14A,
ABHD14A-ACY1, ABHD14B, ABHD16A, ABHD17B, ABHD2, ABHD3, ABHD5, ABHD6, ABI1, ABI3BP, ABITRAM, ABL1, ABLIM1, ABLIM2, ABR, ABRACL, ABRAXAS2, ABT1, ABTB1, ABTB2, AC002310.2, AC002310.4, AC002470.1, AC003087.1, AC003092.1,
AC003102.1, AC003991.1, AC004053.1, AC004156.1, AC004160.1, AC004471.1, AC004477.3, AC004637.1, AC004771.4, AC004801.5, AC004895.1, AC004908.2, AC004943.1, AC005154.4, AC005225.3, AC005332.1, AC005332.4, AC005342.1, AC005355.1, AC005520.5, AC005523.1, AC005537.1, AC005540.1, AC005597.1, AC005606.2,
AC005696.1, AC005722.4, AC005840.2, AC005920.2, AC005972.1, AC005972.3, AC006026.3, AC006063.1, AC006064.1, AC006296.2, AC006299.1, AC006372.2, AC006460.1, AC006483.2, AC006557.3, AC006974.1, AC007029.1, AC007228.1, AC007250.1, AC007405.2, AC007448.3, AC007529.1, AC007663.3, AC007679.1, AC007728.3,
AC007731.3, AC007879.2, AC007881.2, AC007881.3, AC007950.2, AC007952.4, AC008067.1, AC008250.1, AC008280.3, AC008434.1, AC008438.2, AC008440.3, AC008443.4, AC008507.2, AC008522.1, AC008572.1, AC008592.2, AC008686.1, AC008735.1, AC008735.2, AC008738.1, AC008738.2, AC008764.6, AC008875.1, AC008897.2,
AC008937.1, AC009088.3, AC009097.4, AC009107.1, AC009126.1, AC009127.1, AC009133.2, AC009133.3, AC009133.4, AC009159.2, AC009163.7, AC009229.3, AC009237.15, AC009309.1, AC009411.1, AC009446.1, AC009509.2, AC009511.2, AC009522.1, AC009560.1, AC009630.2, AC009656.1, AC009812.1, AC009950.1, AC009961.1,
AC009970.1, AC010223.1, AC010271.2, AC010320.4, AC010327.5, AC010329.1, AC010333.3, AC010336.1, AC010336.2, AC010401.1, AC010451.1, AC010486.2, AC010634.1, AC010723.1, AC010735.2, AC010761.2, AC010761.5, AC010761.6, AC010834.1, AC010883.1, AC010967.2, AC010976.1, AC011374.1, AC011374.2, AC011445.2,
AC011450.1, AC011481.1, AC011518.1, AC011524.2, AC011815.1, AC012055.2, AC012065.1, AC012103.1, AC012150.1, AC012213.4, AC012313.7, AC012313.9, AC012358.3, AC012368.1, AC012456.1, AC012615.1, AC012676.3, AC013565.3, AC013652.2, AC013726.1, AC015631.1, AC015795.1, AC015802.4, AC015849.2, AC015908.4,
AC015912.3, AC015922.2, AC015922.3, AC015936.2, AC016257.1, AC016717.1, AC016717.2, AC016738.1, AC016831.1, AC017015.2, AC017048.2, AC017083.1, AC017104.1, AC017104.3, AC018450.1, AC018653.3, AC019131.1, AC020656.1, AC020659.2, AC020743.1, AC020765.2, AC020910.5, AC020978.4, AC021016.3, AC021422.1,
AC021979.1, AC022001.2, AC022098.4, AC022146.2, AC022364.1, AC022395.1, AC022447.2, AC022509.4, AC022511.1, AC022634.2, AC022706.1, AC022784.6, AC022916.1, AC023034.2, AC023128.1, AC023158.1, AC023442.3, AC023509.3, AC023790.2, AC023794.6, AC024267.6, AC024563.1, AC024575.1, AC024619.1, AC024651.2,
AC025031.4, AC025165.4, AC025187.1, AC025262.1, AC025437.3, AC025766.1, AC025887.1, AC026124.1, AC026124.2, AC026191.1, AC026347.1, AC026401.1, AC026461.3, AC026471.1, AC026471.4, AC026726.1, AC026765.2, AC026803.2, AC027307.1, AC027449.1, AC027644.3, AC027796.1, AC034102.3, AC034223.1, AC036214.2,
AC037486.1, AC040904.1, AC040914.1, AC044849.1, AC048341.2, AC051619.6, AC051619.8, AC053503.5, AC055736.1, AC058791.1, AC060766.4, AC064807.3, AC064836.2, AC064836.3, AC067817.1, AC067930.1, AC067969.2, AC068205.1, AC068205.2, AC068389.2, AC068418.1, AC068473.2, AC068473.5, AC068724.1, AC068726.1,
AC068790.6, AC068831.6, AC068898.1, AC068987.1, AC069079.1, AC069148.1, AC069185.1, AC069209.1, AC069213.1, AC069234.4, AC072062.1, AC073257.2, AC073263.2, AC073283.2, AC073314.1, AC073333.1, AC073389.1, AC073508.3, AC073842.1, AC073842.2, AC073864.1, AC073896.4, AC073957.1, AC074029.3, AC074032.1,
AC074044.1, AC074050.2, AC074194.1, AC074286.1, AC078850.2, AC078906.1, AC079075.1, AC079163.1, AC079210.1, AC079226.2, AC079305.1, AC079336.1, AC079610.1, AC079684.1, AC079766.1, AC079949.1, AC079949.2, AC080013.3, AC083801.2, AC083841.3, AC083843.2, AC083880.1, AC084018.1, AC084024.3, AC084036.1,
AC084082.1, AC084809.1, AC084819.1, AC084871.1, AC087190.2, AC087239.1, AC087277.1, AC087379.2, AC087388.1, AC087392.5, AC087521.3, AC087752.3, AC087897.2, AC090115.1, AC090150.2, AC090340.1, AC090360.1, AC090527.3, AC090589.2, AC090617.1, AC090826.2, AC090844.2, AC091151.1, AC091180.5, AC091185.1,
AC091212.1, AC091271.1, AC091729.2, AC091860.2, AC092112.1, AC092159.3, AC092336.1, AC092431.1, AC092440.1, AC092468.1, AC092675.1, AC092794.2, AC092813.1, AC092944.1, AC092953.2, AC093010.2, AC093249.2, AC093424.1, AC093484.4, AC093503.1, AC093503.2, AC093512.1, AC093534.2, AC093620.1, AC093627.7,
AC093904.1, AC095057.2, AC096745.2, AC096759.1, AC096920.1, AC098614.1, AC098850.2, AC098934.4, AC099487.1, AC099518.6, AC099524.1, AC099541.1, AC099794.1, AC100793.2, AC100835.1, AC102797.1, AC103591.3, AC103740.2, AC103794.1, AC103952.1, AC104123.1, AC104187.1, AC104389.2, AC104458.1, AC104461.1,
AC104506.1, AC104623.1, AC104662.2, AC104695.4, AC104758.5, AC104836.1, AC104985.2, AC105094.2, AC105105.1, AC105137.2, AC105415.1, AC105935.1, AC106028.2, AC106739.1, AC106798.1, AC107074.1, AC107909.2, AC108058.1, AC108134.3, AC108463.2, AC108463.3, AC108673.3, AC109322.1, AC110058.1, AC110285.6,
AC110769.2, AC111149.2, AC111170.2, AC111194.1, AC112219.2, AC112220.2, AC112236.2, AC112907.1, AC112907.3, AC114271.1, AC114401.1, AC114488.3, AC114730.1, AC114803.1, AC114956.1, AC114956.3, AC115618.1, AC115619.1, AC116021.1, AC116025.2, AC116036.2, AC117386.2, AC117394.2, AC118553.1, AC119800.1,
AC120498.6, AC120498.9, AC121338.2, AC121757.1, AC121761.2, AC122688.2, AC123912.2, AC124067.1, AC124069.1, AC124276.1, AC124290.2, AC125494.1, AC125613.1, AC126696.1, AC127002.2, AC128687.2, AC128709.1, AC128709.3, AC129807.1, AC130343.2, AC130371.1, AC131235.3, AC132803.1, AC132872.1, AC132872.2,
AC133550.3, AC133552.5, AC133865.1, AC133961.1, AC134043.2, AC134312.6, AC134349.1, AC135048.3, AC135050.3, AC135178.4, AC135279.4, AC136475.5, AC136475.7, AC137579.1, AC137630.3, AC137834.2, AC137894.1, AC138207.4, AC139493.2, AC139530.1, AC140118.1, AC142472.1, AC144836.1, AC145285.3, AC145285.6,
AC231533.1, AC233992.3, AC243571.2, AC243654.3, AC243829.2, AC244517.11, AC245014.1, AC245014.3, AC245052.1, AC245060.5, AC245140.2, ACAA1, ACAA2, ACACA, ACAD10, ACAD11, ACAD9, ACADM, ACADVL, ACAP3, ACAT1, ACAT2, ACBD3, ACBD4, ACBD5,
ACD, ACE3P, ACER2, ACHE, ACIN1, ACKR2, ACKR3, ACKR5, ACLY, ACO2, ACOT7, ACOT8, ACOX2, ACOX3, ACOXL, ACOXL-AS1, ACP1, ACP2, ACP3, ACP6, ACRBP, ACSBG2, ACSL3, ACSL4, ACSL5,
ACSL6-AS1, ACSM3, ACSS1, ACTB, ACTBL2, ACTG1, ACTG1P16, ACTL6A, ACTL6B, ACTL7A, ACTL9, ACTMAP, ACTN1, ACTN1-DT, ACTN3, ACTN4, ACTR1A, ACTR1B, ACTR2, ACTR3, ACTR3B, ACTR3C, ACTR5, ACTR6, ACTR8,
ACVR1C, ACVR2B-AS1, ACY1, ACYP1, ACYP2, AD000671.3, ADAD2, ADAM10, ADAM15, ADAM18, ADAM20, ADAM22, ADAM28, ADAM32, ADAM7-AS2, ADAM9, ADAMTS1, ADAMTS13, ADAMTS16-DT, ADAMTS6, ADAMTS7P4, ADAMTSL5, ADAP1, ADAP2, ADAR,
ADAT1, ADAT2, ADAT3, ADCK5, ADCY1, ADCY2, ADCY3, ADCY5, ADCY7, ADCY8, ADD3, ADGRB3, ADGRD1, ADGRF1, ADGRF3, ADGRG1, ADGRG2, ADGRG3, ADGRL1, ADGRL1-AS1, ADGRV1, ADH5, ADIPOR1, ADIPOR2, ADISSP,
ADK, ADM, ADNP, ADNP2, ADO, ADPGK, ADPGK-AS1, ADPRHL1, ADPRM, ADPRS, ADRA1A, ADRM1, ADSL, ADSS2, AEBP2, AEN, AF111167.1, AF127577.1, AF129075.2, AF129408.1, AF213884.3, AF230666.1, AFAP1, AFF1, AFF2,
AFF3, AFF4, AFF4-DT, AFG1L, AFG2A, AFG2B, AFG3L1P, AFG3L2, AFMID, AFP, AFTPH, AGA, AGAP1, AGAP2, AGAP2-AS1, AGAP3, AGBL2, AGBL3, AGBL5, AGBL5-AS1, AGFG1, AGFG2, AGGF1, AGK, AGK-DT,
AGL, AGMAT, AGO3, AGPAT1, AGPAT3, AGPAT4, AGPAT5, AGPS, AGRN, AGTPBP1, AGTRAP, AHCTF1, AHCY, AHCYL1, AHCYL2, AHDC1, AHI1, AHI1-DT, AHNAK, AHNAK2, AHR, AHSA2P, AIDA, AIFM1, AIFM3,
AIG1, AIM2, AIMP1, AIMP2, AIRE, AIRIM, AJ009632.2, AJUBA, AK1, AK2, AK4, AK6, AKAP1, AKAP1-DT, AKAP10, AKAP13, AKAP17A, AKAP2, AKAP3, AKAP6, AKAP7, AKAP8, AKAP8L, AKAP9, AKIRIN1,
AKIRIN2, AKNA, AKR1A1, AKR1B15, AKR1D1, AKT1S1, AKT2, AKT3, AKTIP, AL008635.1, AL008718.2, AL008723.1, AL009050.1, AL009181.1, AL020996.1, AL020997.2, AL021878.2, AL022157.1, AL022313.2, AL023803.3, AL023806.1, AL023881.1, AL031123.2, AL031281.2, AL031428.1,
AL031432.3, AL031595.2, AL031595.3, AL031665.2, AL031667.3, AL031985.3, AL033504.1, AL033528.2, AL034349.1, AL034428.1, AL034548.1, AL035658.1, AL035691.1, AL049536.1, AL049648.1, AL049651.2, AL049780.2, AL049829.2, AL078587.1, AL078599.2, AL078612.1, AL080276.2, AL109614.1, AL109811.4, AL109838.1,
AL109914.1, AL109945.1, AL109954.1, AL118558.3, AL121672.1, AL121761.1, AL121829.2, AL121845.4, AL121944.1, AL122034.1, AL132640.3, AL132857.1, AL133247.1, AL133304.1, AL133371.1, AL133387.2, AL133467.2, AL133481.1, AL133551.1, AL135818.2, AL136172.1, AL136295.2, AL136307.1, AL136439.1, AL136460.1,
AL136531.1, AL137027.1, AL137076.1, AL137779.1, AL137802.2, AL137856.1, AL138478.1, AL138760.1, AL138762.1, AL138831.1, AL138831.2, AL138895.1, AL139035.1, AL139099.4, AL139237.1, AL139286.2, AL139288.1, AL139424.1, AL139807.1, AL157392.3, AL157392.4, AL157392.5, AL157400.1, AL157400.5, AL157813.1,
AL158152.2, AL158801.3, AL158817.1, AL158832.1, AL158835.2, AL160004.1, AL160153.1, AL160291.1, AL160408.3, AL161421.1, AL161638.1, AL161756.1, AL161891.1, AL161937.1, AL162171.1, AL162400.2, AL162632.3, AL162724.1, AL162726.1, AL353622.2, AL353651.2, AL353708.1, AL353708.3, AL353771.1, AL353801.3,
AL354707.1, AL354892.1, AL354892.2, AL354919.2, AL354984.2, AL355001.2, AL355075.1, AL355075.4, AL355472.2, AL355472.3, AL355482.1, AL355483.1, AL355490.2, AL355581.1, AL355922.4, AL355990.2, AL356019.1, AL356130.2, AL356414.1, AL356441.1, AL356488.2, AL357033.3, AL357078.1, AL357314.1, AL357552.2,
AL357833.1, AL358393.1, AL358472.4, AL358933.1, AL358937.1, AL359258.2, AL359397.1, AL359636.1, AL359710.1, AL359711.2, AL359878.1, AL359881.2, AL359915.1, AL360012.1, AL360181.4, AL365295.1, AL365436.2, AL390066.1, AL390816.1, AL390962.1, AL391704.1, AL391834.2, AL392046.1, AL442071.1, AL442128.2,
AL442163.1, AL445288.1, AL445423.1, AL445490.1, AL449266.1, AL450306.1, AL451042.1, AL451085.1, AL512357.1, AL512380.1, AL512604.3, AL512643.1, AL513165.1, AL513211.1, AL513314.1, AL513320.1, AL583722.2, AL590408.1, AL590787.1, AL590822.1, AL591222.1, AL591721.1, AL592071.1, AL592114.3, AL592164.1,
AL592430.2, AL596094.1, AL596451.1, AL627171.1, AL645608.1, AL645941.1, AL645941.3, AL662797.1, AL662844.4, AL671710.1, AL683813.1, AL691403.2, AL731577.2, AL732314.6, AL807740.1, ALAD, ALAS1, ALCAM, ALDH18A1, ALDH1A2, ALDH1B1, ALDH1L1, ALDH1L1-AS2, ALDH2, ALDH3A1,
ALDH3A2, ALDH4A1, ALDH5A1, ALDH6A1, ALDH7A1, ALDH9A1, ALDOA, ALDOC, ALG1, ALG10, ALG10B, ALG13, ALG2, ALG3, ALG5, ALG8, ALKBH1, ALKBH2, ALKBH3, ALKBH3-AS1, ALKBH5, ALKBH6, ALKBH7, ALMS1, ALOXE3,
ALPK1, ALPK3, ALS2, AMACR, AMBP, AMBRA1, AMD1, AMDHD1, AMDHD2, AMER1, AMH, AMN1, AMN1-AS1, AMOTL1, AMOTL2, AMPD2, AMPD3, AMZ2, AMZ2P1, ANAPC1, ANAPC10, ANAPC11, ANAPC13, ANAPC15, ANAPC16,
ANAPC2, ANAPC5, ANAPC7, ANG, ANGEL2, ANGPTL6, ANGPTL8, ANK1, ANK2, ANK3, ANKAR, ANKFY1, ANKHD1, ANKHD1-EIF4EBP3, ANKIB1, ANKLE2, ANKMY2, ANKRA2, ANKRD1, ANKRD10, ANKRD11, ANKRD12, ANKRD13A, ANKRD13C, ANKRD13C-DT,
ANKRD13D, ANKRD17, ANKRD17-DT, ANKRD19P, ANKRD22, ANKRD24, ANKRD27, ANKRD28, ANKRD34A, ANKRD37, ANKRD40, ANKRD42, ANKRD42-DT, ANKRD44, ANKRD46, ANKRD49, ANKRD49P2, ANKRD50, ANKRD54, ANKRD55-AS1, ANKS1A, ANKS1B, ANKS4B, ANKS6, ANKUB1,
ANKZF1, ANLN, ANO10, ANO6, ANO8, ANP32A, ANP32B, ANP32E, ANPEP, ANTXR2, ANTXRL, ANXA11, ANXA3, ANXA4, ANXA6, ANXA7, AOPEP, AOX1, AP000146.1, AP000254.2, AP000347.2, AP000350.5, AP000654.1, AP000769.2, AP000781.1,
AP000892.1, AP000936.1, AP001011.1, AP001062.2, AP001107.5, AP001160.2, AP001160.3, AP001178.1, AP001180.2, AP001180.4, AP001189.4, AP001189.5, AP001267.1, AP001267.2, AP001267.4, AP001363.2, AP001412.1, AP001432.1, AP001437.1, AP001619.1, AP001972.4, AP002008.1, AP002358.1, AP002433.1, AP002761.4,
AP002840.2, AP002856.2, AP002856.3, AP003031.1, AP003049.2, AP003068.1, AP003170.3, AP003181.1, AP003472.2, AP003498.1, AP003774.1, AP004609.3, AP005131.2, AP005137.2, AP005210.1, AP005264.1, AP005329.3, AP005357.1, AP006333.1, AP006621.1, AP007216.2, AP1AR, AP1B1, AP1G1, AP1G2,
AP1G2-AS1, AP1M2, AP1S1, AP1S2, AP1S3, AP2A2, AP2B1, AP2S1, AP3B1, AP3B2, AP3D1, AP3M1, AP3M2, AP3S1, AP3S2, AP4B1, AP4E1, AP4M1, APAF1, APBA1, APBA3, APBB1, APBB2, APBB3, APC,
APEH, APEX1, APEX2, APH1B, API5, APIP, APLF, APLP2, APMAP, APOBEC3H, APOL2, APOL3, APOLD1, APOM, APPBP2, APPL2, APRT, APTR, APTX, AQP1, AQR, ARAP1, ARAP2-AS1, ARAP3, ARB2A,
AREG, AREL1, ARF1, ARF3, ARF4, ARF5, ARF6, ARFGAP2, ARFGEF2, ARFIP1, ARFIP2, ARFRP1, ARG2, ARGLU1, ARHGAP1, ARHGAP11B-DT, ARHGAP15, ARHGAP17, ARHGAP18, ARHGAP21, ARHGAP24, ARHGAP25, ARHGAP26, ARHGAP27, ARHGAP29,
ARHGAP30, ARHGAP31-AS1, ARHGAP33, ARHGAP4, ARHGAP45, ARHGAP5, ARHGDIA, ARHGDIB, ARHGEF1, ARHGEF10, ARHGEF17, ARHGEF19, ARHGEF19-AS1, ARHGEF26-AS1, ARHGEF37, ARHGEF39, ARHGEF7, ARHGEF7-AS2, ARHGEF9, ARID1A, ARID1B, ARID2, ARID3A, ARID3B, ARID4A,
ARID4B, ARID5A, ARIH1, ARIH2, ARK2C, ARL1, ARL11, ARL14EP, ARL14EPL, ARL15, ARL16, ARL2, ARL2-SNX15, ARL2BP, ARL3, ARL4A, ARL4D, ARL5A, ARL5B, ARL6, ARL6IP1, ARL6IP5, ARL6IP6, ARL8B, ARMC1,
ARMC10, ARMC2, ARMC5, ARMC6, ARMC7, ARMC8, ARMC9, ARMCX1, ARMCX3, ARMCX5, ARMCX5-GPRASP2, ARMH1, ARMH3, ARMH4, ARNT, ARPC1A, ARPC1B, ARPC2, ARPC4, ARPC4-TTLL3, ARPC5, ARPC5L, ARPP19, ARPP21-AS1, ARRB2,
ARRDC1, ARRDC3, ARRDC3-AS1, ARRDC4, ARRDC5, ARSA, ARSB, ARSD, ARSK, ART5, ARV1, ARVCF, ASAH1, ASAH2B, ASAP1, ASAP3, ASB11, ASB15, ASB15-AS1, ASB16-AS1, ASB17, ASB2, ASB4, ASB5, ASB6,
ASB8, ASCC1, ASCC3, ASF1A, ASF1B, ASGR1, ASH1L, ASH2L, ASIC1, ASIC2, ASIC3, ASL, ASNS, ASNSD1, ASPH, ASPHD1, ASPHD2, ASS1, ASS1P1, ASS1P10, ASS1P11, ASS1P12, ASS1P13, ASS1P14, ASS1P4,
ASS1P5, ASS1P7, ASS1P9, ASTE1, ASTILCS, ASTN1, ASXL1, ASXL2, ASXL3, ATAD1, ATAD2, ATAD2B, ATAD3A, ATAD3B, ATAD5, ATAT1, ATE1, ATF1, ATF2, ATF3, ATF5, ATF6, ATF6-DT, ATF6B, ATF7,
ATF7-NPFF, ATF7IP, ATF7IP2, ATG10, ATG101, ATG12, ATG13, ATG14, ATG16L1, ATG16L2, ATG2A, ATG3, ATG4B, ATG4C, ATG5, ATG7, ATG9A, ATIC, ATL1, ATL2, ATM, ATMIN, ATN1, ATOSA, ATP10A,
ATP10B, ATP11A, ATP11B, ATP13A1, ATP13A3, ATP13A4, ATP1A1, ATP1A3, ATP1B3, ATP23, ATP2A1, ATP2A2, ATP2B1, ATP2B3, ATP2B4, ATP2C1, ATP2C2, ATP5F1A, ATP5F1B, ATP5F1C, ATP5F1D, ATP5IF1, ATP5MC1, ATP5MC2, ATP5MC3,
ATP5ME, ATP5MF, ATP5MF-PTCD1, ATP5MG, ATP5MJ, ATP5MK, ATP5PB, ATP5PD, ATP5PF, ATP5PO, ATP6AP1, ATP6AP1-DT, ATP6AP2, ATP6V0A1, ATP6V0A2, ATP6V0B, ATP6V0C, ATP6V0D1, ATP6V0D1-DT, ATP6V0D2, ATP6V0E1, ATP6V1A, ATP6V1B1, ATP6V1B2, ATP6V1C1,
ATP6V1D, ATP6V1E1, ATP6V1E2, ATP6V1F, ATP6V1G1, ATP6V1G2, ATP6V1G2-DDX39B, ATP6V1H, ATP7A, ATP7B, ATP8A1, ATP8B1, ATP8B1-AS1, ATP8B3, ATP9B, ATPAF1, ATPAF2, ATPSCKMT, ATR, ATRAID, ATRN, ATRX, ATXN1, ATXN10, ATXN1L,
ATXN2, ATXN2L, ATXN3, ATXN3L, ATXN7, ATXN7L1, ATXN7L3, ATXN7L3-AS1, ATXN7L3B, AUH, AUP1, AURKA, AURKAIP1, AURKB, AUTS2, AVIL, AVL9, AVPI1, AXDND1, AXL, AZI2, AZIN1, B2M, B3GALNT2, B3GALT2,
B3GALT4, B3GALT9, B3GAT3, B3GNT6, B3GNT7, B4GALT1, B4GALT2, B4GALT3, B4GALT4, B4GALT5, B4GALT6, B4GALT7, B4GAT1, B4GAT1-DT, B9D1, B9D2, BABAM1, BABAM2, BACC1, BACH2, BAG1, BAG2, BAG4, BAG6, BAIAP2,
BAIAP2-DT, BAIAP2L1, BAK1, BANF1, BANK1, BANP, BAP1, BARHL1, BASP1, BAX, BAZ1A, BAZ1A-AS1, BAZ1B, BAZ2A, BAZ2B, BAZ2B-AS1, BBC3, BBIP1, BBLN, BBOX1, BBS1, BBS10, BBS2, BBS4, BBS7,
BBS7-DT, BBS9, BBX, BCAM, BCAN-AS2, BCAP29, BCAP31, BCAR1, BCAR3, BCAS2, BCAS3, BCAT1, BCAT2, BCDIN3D, BCDIN3D-AS1, BCKDHB, BCKDK, BCL2, BCL2A1, BCL2L1, BCL2L12, BCL2L13, BCL2L2, BCL2L2-PABPN1, BCL6,
BCL7B, BCL9, BCLAF1, BCRP2, BCS1L, BDKRB1, BDKRB2, BDNF-AS, BDP1, BEAN1, BECN1, BEND6, BEST1, BET1, BET1L, BEX1, BEX4, BFAR, BHLHA15, BHLHE22-AS1, BHLHE40, BICD1, BICD2, BICRAL, BIN1,
BIN3, BIRC2, BIRC5, BIRC6, BIVM, BKGD, BLCAP, BLK, BLM, BLOC1S1, BLOC1S2, BLOC1S3, BLOC1S5, BLOC1S5-TXNDC5, BLOC1S6, BLTP1, BLTP3A, BLVRA, BLVRB, BMAL2-AS1, BMERB1, BMF, BMP1, BMP2K, BMP4,
BMP7, BMPR1B, BMPR2, BMS1, BMS1P4, BMS1P4-AGAP5, BNC2-AS1, BNIP1, BNIP2, BNIP3L, BOD1, BOD1L1, BOLA1, BOP1, BORA, BORCS5, BORCS7, BORCS8, BPGM, BPHL, BPI, BPIFB1, BPNT1, BPTF, BRAF,
BRAP, BRCA1, BRCA2, BRD1, BRD10, BRD2, BRD4, BRD7, BRD8, BRD9P1, BRF1, BRF2, BRI3, BRI3BP, BRIP1, BRIX1, BRK1, BRK1P2, BRMS1L, BROX, BRPF1, BRPF3, BRSK1, BRSK2, BRWD1,
BRWD3, BSCL2, BSDC1, BSG, BSN, BTAF1, BTBD10, BTBD19, BTBD2, BTBD6, BTBD7, BTBD8, BTBD9, BTD, BTF3, BTF3L4, BTG1, BTG2, BTG2-DT, BTG3-AS1, BTK, BTN2A1, BTN2A2, BTN3A1, BTNL12P,
BTRC, BUB1, BUB1B, BUD13, BUD13-DT, BUD23, BUD31, BUD31P1, BX284668.6, BX323046.1, BX640515.1, BYSL, BZW1, BZW1-AS1, BZW2, C10orf88, C10orf88B, C10orf95-AS1, C11orf24, C11orf42, C11orf52, C11orf58, C11orf65, C11orf68, C11orf71,
C11orf96, C11orf98, C11orf98P1, C12orf43, C12orf56, C12orf57, C12orf60, C12orf76, C13orf46, C14orf119, C14orf93, C15orf40, C15orf61, C16orf46, C16orf89, C16orf95, C16orf95-DT, C17orf100, C17orf107, C17orf47, C17orf75, C18orf32, C18orf54, C19orf25, C19orf38,
C19orf47, C19orf48P, C19orf53, C19orf73, C1D, C1GALT1, C1orf122, C1orf167-AS1, C1orf185, C1orf21, C1orf216, C1orf220, C1orf35, C1orf50, C1orf74, C1orf94, C1QBP, C1QL2, C1QL4, C1QTNF4, C1QTNF6, C1QTNF7, C1RL, C1RL-AS1, C21orf58,
C21orf91, C22orf23, C22orf31, C22orf39, C22orf46P, C2CD3, C2CD4A, C2CD5, C2orf42, C2orf68, C2orf76, C2orf92, C3, C3orf22, C3orf38, C3orf52, C3orf85, C3orf86P, C4BPB, C4orf33, C4orf36, C4orf46, C4orf50, C4orf54, C5AR1,
C5orf15, C5orf34, C5orf46, C6orf120, C6orf132, C6orf136, C6orf47, C6orf52, C6orf58, C6orf62, C6orf89, C7orf25, C8G, C8orf33, C8orf44, C8orf58, C9orf43, C9orf72, C9orf85, CA11, CA13, CA5BP1, CA9, CAAP1, CAB39,
CAB39L, CABIN1, CABLES2, CABP2, CABYR, CACHD1, CACNA1A, CACNA1D, CACNA1F, CACNA2D4, CACNB1, CACNB2, CACNB3, CACNG2, CACNG7, CACNG8, CACTIN, CACUL1, CACYBP, CAD, CADM1, CADM4, CADPS, CAGE1, CALCA,
CALCB, CALCOCO1, CALCOCO2, CALCR, CALCRL, CALD1, CALHM5, CALM1, CALM2, CALM3, CALML4, CALR, CALU, CAMK2D, CAMK2N1, CAMKK1, CAMKMT, CAMLG, CAMSAP2, CAMTA1, CAMTA2, CAND1, CAND2, CANX, CAP1,
CAP1P2, CAPG, CAPN1, CAPN1-AS1, CAPN10, CAPN11, CAPN13, CAPN14, CAPN15, CAPN3, CAPN5, CAPN7, CAPN8, CAPNS1, CAPRIN1, CAPRIN2, CAPS2, CAPZA1, CAPZA2, CAPZA3, CARD10, CARD16, CARD19, CARD8, CARF,
CARNMT1, CARS1, CARS2, CASC11, CASC2, CASC3, CASK, CASKIN2, CASP1, CASP10, CASP2, CASP4, CASP6, CASP8, CASP9, CASQ1, CAST, CASTOR3P, CASZ1, CATIP-AS1, CATIP-AS2, CATSPER1, CATSPER2, CATSPER4, CATSPERB,
CATSPERD, CATSPERE, CATSPERG, CAV2, CBARP, CBFA2T2, CBFA2T3, CBFB, CBLB, CBLL1, CBLN3, CBR1, CBR3, CBR3-AS1, CBR4, CBX1, CBX3, CBX3P2, CBX4, CBX5, CBX6, CBX7, CBX8, CBY1, CBY2,
CC2D2B, CCAR1, CCAR2, CCBE1, CCDC102B, CCDC107, CCDC117, CCDC12, CCDC120, CCDC121, CCDC122, CCDC124, CCDC125, CCDC126, CCDC127, CCDC13, CCDC134, CCDC136, CCDC138, CCDC14, CCDC142, CCDC144A, CCDC144CP, CCDC146, CCDC148,
CCDC149, CCDC15, CCDC150, CCDC157, CCDC159, CCDC163, CCDC169, CCDC169-SOHLH2, CCDC171, CCDC174, CCDC177, CCDC18, CCDC183, CCDC188, CCDC190, CCDC191, CCDC192, CCDC22, CCDC24, CCDC25, CCDC28A, CCDC28A-AS1, CCDC30, CCDC32, CCDC33,
CCDC38, CCDC40, CCDC43, CCDC47, CCDC51, CCDC57, CCDC59, CCDC6, CCDC61, CCDC66, CCDC68, CCDC7, CCDC77, CCDC78, CCDC80, CCDC82, CCDC86, CCDC87, CCDC88A, CCDC88C, CCDC9, CCDC90B, CCDC91, CCDC92, CCDC97,
CCHCR1, CCIN, CCL15, CCL17, CCL20, CCL22, CCL25, CCL27, CCL3, CCL3-AS1, CCL3L3, CCL4, CCL4L2, CCL5, CCL8, CCM2, CCN1, CCN2, CCNA2, CCNB1, CCNB1IP1, CCNC, CCND1, CCND2, CCND2-AS1,
CCND3, CCNDBP1, CCNF, CCNG1, CCNH, CCNI, CCNJL, CCNK, CCNL1, CCNL2, CCNQ, CCNT1, CCNT2, CCP110, CCPG1, CCR1, CCR4, CCR5, CCR5AS, CCR7, CCRL2, CCS, CCSAP, CCSER1, CCSER2,
CCT2, CCT3, CCT3P1, CCT4, CCT5, CCT6A, CCT6B, CCT6P1, CCT6P3, CCT7, CCT8, CCZ1B, CCZ1P1, CD101, CD101-AS1, CD109, CD109-AS1, CD151, CD164, CD1D, CD200, CD24, CD27-AS1, CD274, CD28,
CD2AP, CD2BP2, CD300LB, CD320, CD36, CD37, CD3D, CD4, CD48, CD53, CD55, CD58, CD59, CD63, CD68, CD70, CD72, CD74, CD81, CD81-AS1, CD82, CD83, CD86, CD8A, CD96,
CD99L2, CD99P1, CDADC1, CDC123, CDC14B, CDC16, CDC20, CDC20-DT, CDC23, CDC25A, CDC25B, CDC26, CDC27, CDC37, CDC37L1, CDC37L1-DT, CDC42, CDC42BPA, CDC42BPB, CDC42BPG, CDC42EP1, CDC42EP2, CDC42EP4, CDC42SE1, CDC42SE2,
CDC45, CDC50A, CDC5L, CDC73, CDCA2, CDCA3, CDCA4, CDCA5, CDCA7L, CDCA8, CDH11, CDH17, CDH18, CDH24, CDH26, CDH3, CDH5, CDHR3, CDHR4, CDIN1, CDIP1, CDIPT, CDIPTOSP, CDK1, CDK10,
CDK11A, CDK11B, CDK12, CDK13, CDK16, CDK17, CDK18, CDK19, CDK2, CDK20, CDK2AP2, CDK4, CDK5, CDK5RAP1, CDK5RAP2, CDK5RAP3, CDK6, CDK6-AS1, CDK7, CDK9, CDKAL1, CDKL1, CDKL3, CDKL5, CDKN1A,
CDKN2AIP, CDKN2C, CDKN2D, CDKN3, CDNF, CDON, CDRT4, CDS1, CDS2, CDT1, CDV3, CDYL, CDYL2, CEACAM1, CEACAM19, CEACAM22P, CEACAM5, CEBPB-AS1, CEBPD, CEBPZ, CEBPZOS, CECR2, CELA3A, CELF1, CELF2-AS1,
CELF2-AS2, CELF3, CELF6, CELSR3, CEMIP2, CEMP1, CENATAC, CENPA, CENPBD1P, CENPC, CENPE, CENPH, CENPI, CENPK, CENPL, CENPM, CENPN, CENPO, CENPQ, CENPS, CENPS-CORT, CENPT, CENPU, CENPW, CENPX,
CEP104, CEP112, CEP120, CEP128, CEP131, CEP135, CEP15, CEP162, CEP164, CEP164P1, CEP170, CEP170B, CEP192, CEP20, CEP250, CEP290, CEP350, CEP41, CEP44, CEP57, CEP57L1, CEP63, CEP68, CEP70, CEP72,
CEP76, CEP78, CEP83, CEP83-DT, CEP85, CEP85L, CEP95, CEP97, CER1, CERCAM, CERS6, CERT1, CES1, CETN2, CETN3, CETN3-AS1, CFAP119, CFAP20, CFAP20DC, CFAP210, CFAP298, CFAP298-TCP10L, CFAP36, CFAP410, CFAP418,
CFAP43, CFAP44, CFAP52, CFAP53, CFAP54, CFAP57, CFAP61, CFAP68, CFAP69P1, CFAP70, CFAP92, CFAP96, CFAP99, CFB, CFDP1, CFL1, CFL1P1, CFL1P8, CFLAR, CFLAR-AS1, CGA, CGAS, CGB1, CGB2, CGGBP1,
CGNL1, CGRRF1, CHAC1, CHAC2, CHAF1A, CHCHD1, CHCHD10, CHCHD2, CHCHD4, CHCHD5, CHCHD7, CHCT1, CHD1, CHD1L, CHD2, CHD3, CHD4, CHD6, CHD7, CHD8, CHD9NB, CHEK1, CHEK2, CHERP, CHGA,
CHGB, CHIC1, CHIC2, CHILL1, CHIT1, CHKB, CHKB-DT, CHLSN, CHM, CHML, CHMP1A, CHMP1B, CHMP2A, CHMP3, CHMP4A, CHMP4B, CHMP4C, CHMP7, CHORDC1, CHP1, CHPF, CHPF2, CHRAC1, CHRDL2, CHRNA7,
CHROMR, CHST11, CHST12, CHST4, CHSY1, CHTF18, CHTOP, CHUK, CIAO1, CIAO3, CIAPIN1, CIB1, CIB3, CIB4, CIC, CIDEB, CIDEC, CIDECP1, CIITA, CIMAP1C, CIMIP5, CINP, CIP2A, CIPC, CIRBP,
CISD2, CIT, CITED2, CIZ1, CKAP5, CKB, CKLF, CKLF-CMTM1, CKMT2-AS1, CKS1B, CKS2, CLASP1, CLASP2, CLASRP, CLCC1, CLCN2, CLCN3, CLCN3P1, CLCN7, CLDN12, CLDN14, CLDN14-AS1, CLDN3, CLDN6, CLDN7,
CLDND1, CLDND1-AS1, CLDND2, CLEC16A, CLEC17A, CLEC1B, CLEC2D, CLEC4C, CLEC4OP, CLEC7A, CLECL1P, CLHC1, CLIC1, CLIC4, CLIC5, CLINT1, CLIP1, CLK1, CLK2, CLK3, CLK4, CLMN, CLMP, CLN3, CLN5,
CLN8, CLN8-AS1, CLNS1A, CLOCK, CLP1, CLPB, CLPP, CLPTM1, CLPTM1L, CLPX, CLSPN, CLSTN1, CLSTN2, CLSTN3, CLTA, CLTB, CLTC, CLTCL1, CLU, CLUH, CLUL1, CMBL, CMC1, CMC2, CMC4,
CMTR1, CMTR2, CNBD2, CNBP, CNDP1, CNDP2, CNGA1, CNIH1, CNIH2, CNIH3, CNKSR1, CNN1, CNN3, CNNM3, CNNM4, CNOT1, CNOT10, CNOT11, CNOT12, CNOT2, CNOT3, CNOT6, CNOT6L, CNOT7, CNOT8,
CNPPD1, CNPY1, CNPY2, CNPY3, CNPY4, CNST, CNTD1, CNTFR-AS1, CNTLN, CNTNAP2, CNTNAP5, CNTNAP5-DT, CNTRL, CNTROB, COA1, COA3, COA4, COA5, COA6, COA6-AS1, COA7, COASY, COBLL1, COCH, COG2,
COG3, COG4, COG5, COG6, COG7, COG8, COIL, COL19A1, COL20A1, COL22A1, COL24A1, COL4A2, COL4A5, COL4A6, COL6A4P1, COL9A1, COLEC12, COLGALT1, COLGALT2, COMMD1, COMMD2, COMMD4, COMMD5, COMMD6, COMMD9,
COMTD1, COP1, COPA, COPB1, COPB2, COPB2-DT, COPE, COPG1, COPRS, COPS2, COPS3, COPS4, COPS5, COPS5P2, COPS6, COPS7A, COPS7B, COPS8, COPS8-DT, COQ10A, COQ10B, COQ2, COQ3, COQ4, COQ5,
COQ6, COQ7, COQ7-DT, COQ8A, COQ8B, COQ9, CORO1C, CORO1CP1, CORO7, COTL1, COX11, COX14, COX15, COX16, COX17, COX18, COX19, COX20, COX4I1, COX5A, COX5B, COX6A1, COX6B1, COX6B1P7, COX6C,
COX6CP18, COX6CP5, COX7A2, COX7A2L, COX7B, COX7C, COX7CP3, COX8A, COXFA4, CP, CPA5, CPAMD8P1, CPAP, CPB1, CPB2-AS1, CPD, CPEB1, CPEB2, CPEB2-DT, CPEB3, CPEB4, CPED1, CPLANE1, CPLX1, CPLX2,
CPM, CPNE1, CPNE2, CPNE3, CPNE6, CPNE7, CPNE8, CPOX, CPS1, CPSF1, CPSF2, CPSF3, CPSF4, CPT1A, CPT1B, CPT1C, CPVL, CR2, CRABP2, CRACD, CRACR2B, CRADD, CRADD-AS1, CRAMP1, CRAT,
CRB2, CRB3, CRBN, CRCP, CREB1, CREB3, CREB3L2, CREB3L4, CREB5, CREBBP, CREBL2, CREBRF, CREBZF, CRELD1, CREM, CRH, CRIPT, CRISPLD2, CRK, CRKL, CRLF1, CRLF2, CRLS1, CRNKL1, CROCC,
CROCCP2, CROCCP3, CRTAM, CRTC1, CRTC2, CRTC3-AS1, CRY1, CRYAB, CRYBA2, CRYBG2, CRYGS, CRYM, CRYZL1, CS, CSAD, CSAG1, CSAG4, CSDE1, CSE1L, CSE1L-DT, CSF2RB, CSF3R, CSGALNACT1-AS1, CSK, CSKMT,
CSMD1, CSMD2-AS1, CSMD3, CSNK1A1, CSNK1D, CSNK1E, CSNK1G1, CSNK1G2, CSNK1G3, CSNK2A1, CSNK2A2, CSNK2B, CSPP1, CSRNP2, CSRNP3, CSRP1, CSRP1-AS1, CSTA, CSTF1, CSTF2, CSTF2T, CSTF3, CSTF3-DT, CSTPP1, CT70,
CTAGE3P, CTBP2, CTBS, CTC1, CTCF, CTDNEP1, CTDP1, CTDP1-DT, CTDSP1, CTDSP2, CTDSPL, CTDSPL2, CTH, CTIF, CTLA4, CTNNA1, CTNNA1-AS1, CTNNA2, CTNNAL1, CTNNB1, CTNNBL1, CTNND1, CTNND2, CTPS1, CTPS2,
CTR9, CTRB1, CTSA, CTSB, CTSC, CTSH, CTSL, CTSS, CTSZ, CTTN, CTTNBP2, CTU2, CUEDC1, CUEDC2, CUL2, CUL3, CUL4A, CUL4B, CUL7, CUL9, CUTA, CUTC, CUX1, CUX2, CWC22,
CWC25, CWC27, CWF19L1, CWF19L2, CXCL11, CXCL16, CXCL2, CXCL3, CXCR3, CXCR4, CXorf66, CXXC1, CXXC4, CXXC4-AS1, CXXC5, CXXC5-AS1, CYB561A3, CYB561D1, CYB561D2, CYB5A, CYB5B, CYB5D1, CYB5D2, CYB5R2, CYB5R3
